# insulin receptor binding

Organism: Homo sapiens
Source: Harmonizome dataset GO Molecular Function Annotations 2025
Set type: molecular function
Association: gene-molecular function associations from curated gene annotations
Measurement: association by literature curation

Interacting selectively and non-covalently with the insulin receptor. (Gene Ontology, GO_0005158)

Genes (20):
SNX4, INS, PIK3R1, SORBS1, ENPP1, SNX2, IRS1, GRB10, INSL3, IGF1, IRS4, IRS2, APP, SNX1, PHIP, IGF1R, CCDC88A, IGF2, PTPN11, SHC1

Link: http://amigo.geneontology.org/amigo/term/GO:0005158
